Set: PMC3435504-msb201237-s2.xls-Supp Table 4a-WT1 WT1
Species: Homo sapiens
Database: Enrichr library Rummagene transcription factors
Study: PMC3435504
Set type: gene sets mined from supplementary tables of open-access papers
Resource: https://rummagene.com/

Genes (588):
AACS, AAK1, ABCB9, ABHD14A, ABR, ABTB2, ACACA, ACBD4, ACOT7, ACTR3B, ADAM11, ADGRB2, ADRA2A, AFF3, AHDC1, AHNAK, AKAP12, ALDOA, ALDOC, AMOT, AMPD2, ANK2, ANKMY2, ANKRD12, ANKS1B,
ANTKMT, ANXA11, AP1S1, AP3B2, AP3M2, APBB3, APLP1, ARF3, ARFGAP2, ARHGEF12, ARHGEF17, ARHGEF3, ARHGEF9, ARNT2, ARPC5L, ARPP19, ASPHD1, ASS1, ATG13, ATOSB, ATP1A3, ATP5PD, ATP6V0A1, ATP6V0C, ATP6V0E2,
ATP6V1A, ATP8A1, ATP8B3, ATP9A, ATXN1, ATXN2, ATXN2L, AVPI1, B3GAT1, BAIAP2, BASP1, BDH1, BDNF, BEGAIN, BHLHE41, BIRC8, BLCAP, BRD3, BSCL2, BUB1B-PAK6, C2CD2L, CA11, CACNA1C, CACNB1, CACNB3,
CADPS2, CALM1, CALM2, CALM3, CAMK1, CAMK1D, CAMK2B, CAMK2G, CAMK2N1, CAMK4, CAP2, CARMIL1, CASKIN2, CBX2, CBX6, CCDC92, CCNA1, CCNO, CCP110, CD55, CDC42BPA, CDC42BPB, CDK5, CDK5R1, CDK5R2,
CELSR3, CEND1, CEP170B, CEP68, CHD3, CHERP, CHRD, CHST1, CHST15, CHST2, CKB, CLIP3, CLSTN1, CLSTN3, CLTB, CMAS, CNTNAP1, COL13A1, COQ10B, CORO1A, COX6A1, CPEB1, CPNE7, CRELD1, CRIM1,
CRIP2, CRTC1, CRYM, CRYZL1, CSNK1G2, CTIF, CTNNBIP1, CUX1, CXADR, CYB561, CYB5R1, CYP1B1, CYP26B1, CYP46A1, DBP, DCAF11, DCAF6, DDAH1, DDHD2, DDN, DENND4B, DHCR24, DHX58, DNAJB2, DNM1,
DOCK3, DOT1L, DPF1, DUSP8, DVL1, DVL1P1, DYNLT3, DYRK1A, ECE2, ECPAS, EEF1A2, EFHD2, EFNA5, EFNB3, EGR3, EHBP1L1, EIF4ENIF1, ENO2, ENSA, ENTPD6, EPS15, ERBB2, ETS2, EXOC3, EZH1,
FA2H, FABP3, FABP6, FAM131A, FAM162A, FAM171A1, FAM216A, FASN, FBXO24, FBXO34, FGF12, FGFR3, FLRT2, FN3KRP, FOXC1, FOXJ2, FRS3, GABARAPL1, GABARAPL3, GAMT, GAS6, GATA2, GDE1, GET1, GFOD1,
GIT1, GLI3, GMEB2, GNAQ, GNAS, GNAZ, GNB5, GNG3, GOT1, GPER1, GPI, GPR137, GPR162, GPX4, GRIN1, GRIN2A, GSDMD, HABP4, HBA1, HBA2, HCFC1, HCFC1R1, HDAC4, HDAC5, HDGFL3,
HDLBP, HEBP1, HECW1, HIP1R, HIVEP1, HIVEP2, HK1, HLF, HOMER1, HOXB6, HOXB9, HPCA, HR, IBA57, ICAM5, IFT140, IKBKG, IL11, ILF3, INPP5F, IQSEC1, IRF2BP1, IRS1, ITPKA, ITPR3,
JAG2, JUNB, KAT6B, KCMF1, KCNJ4, KCNMA1, KCTD2, KIAA0232, KIAA1549L, KIF5A, KIF5C, KLC2, KLF5, KLHDC3, KLHL26, KREMEN2, LARGE1, LDB1, LDOC1, LGALSL, LHX1, LHX6, LIG4, LONRF3, LPCAT4,
LPIN1, LRP8, LRRC8B, LSS, LUZP1, LY6E, MAD2L1BP, MADD, MAP1B, MAP1S, MAP3K10, MAP3K11, MAP3K9, MAP6D1, MAP7D1, MAPK11, MAPK3, MAPK6, MAPK8IP2, MAPRE3, MAPT, MARF1, MARK4, MDH2, MEF2C,
MFSD6, MICAL2, MISP, MLLT11, MLLT3, MMD, MMS19, MOAP1, MPP2, MPP3, MRPL41, MRTFB, MSANTD3-TMEFF1, MTCH1, MTSS2, MUC1, MXI1, MYCBP2, MYL10, NAB2, NACAD, NACC2, NALF1, NAPA, NCDN,
NCOR2, NDEL1, NDRG3, NECAB2, NECAB3, NEFH, NFATC1, NISCH, NPDC1, NPTX1, NR1D1, NR1D2, NR2C2, NR2F1, NR2F6, NR3C2, NR4A1, NR4A2, NR6A1, NRGN, NRN1, NRSN2, NT5DC3, NUAK1, NUCKS1,
OAT, OGFR, OLFM1, OPN3, OPTN, OXR1, P2RX5, P4HTM, PAIP2B, PAK1, PAK6, PALM, PANK2, PANK4, PCDH9, PCNT, PCYT2, PDE2A, PDE4A, PDGFA, PDGFB, PDP1, PDS5B, PEA15, PEX14,
PGAM1, PGAM4, PI4KA, PIN1, PIP4K2B, PIP4K2C, PIP5K1C, PITPNM1, PITRM1, PJA2, PKNOX1, PKP4, PLCB4, PLD3, PLEKHF1, PLEKHH3, PLPP2, PLPPR2, PLXNA2, PNPLA6, POLR2A, POLR3K, PPFIA3, PPM1H, PPP1R13B,
PPP1R26, PPP1R3D, PPP1R7, PPP1R9A, PRDM2, PRKAG2, PRKAR1B, PRKAR2B, PRKCD, PRKCE, PRR7, PTGDS, PTK2B, PTPN3, PTPN4, PTPRN, R3HDM1, RAB11FIP5, RAB15, RAB26, RAB3A, RAB40A, RAB40AL, RAB40B, RAB40C,
RAB4B, RAB6B, RABAC1, RABGAP1L, RALB, RASA1, RBFOX2, REPS2, RETREG2, RGS20, RGS4, RGS7, RHEB, RHOBTB2, RNF43, RNF44, RORA, RPH3A, RPS6KA2, RREB1, RTN1, RTN2, RTN3, RUBCN, RUNDC3A,
RUSC1, RXRA, S100A1, S100A13, S1PR2, SCG5, SCN1B, SEC14L5, SELENBP1, SEMA4A, SEZ6L2, SGSM2, SHTN1, SIAH1, SIRPA, SIRT3, SLC12A5, SLC16A2, SLC16A6, SLC17A7, SLC1A4, SLC25A12, SLC25A22, SLC25A23, SLC2A8,
SLC30A1, SLC30A3, SLC4A3, SLC7A8, SLC8A2, SLC9A6, SLIT3, SLITRK5, SMAD7, SMARCA2, SMARCD3, SNRNP25, SNTA1, SOCS1, SPATA20, SPATA2L, SPG7, SPIN1, SPTBN1, SPTBN4, SRCAP, SREBF1, SRPK2, SRRM2, SSBP2,
SSH1, SSTR2, SSX2IP, STARD8, STAT6, STAU2, STK39, STMN3, STRN4, STXBP1, SULT1A1, SULT1A2, SULT1A3, SULT1A4, SYNGR3, SYT17, TBC1D17, TBCC, TBCD, TCEA2, TCF25, TEF, TERF2IP, TESK1, TESK2,
TFE3, TFPT, TGFB1, TGOLN2, THY1, TIAM1, TLE1, TLE5, TM2D3, TMCC2, TMEFF1, TMEM109, TMEM268, TMEM59L, TMEM74B, TNNT1, TNS2, TOGARAM1, TOLLIP, TPBG, TPM3, TRAPPC9, TRIB1, TRIM3, TRIM32,
TRIM37, TSPYL2, TUBA4A, TUBB3, TUBB4B, TUBG2, TWIST1, TYRO3, U2AF2, UBE2I, UBE2Q1, UBE2Z, UGP2, ULK1, UNC13A, UPF2, USP25, USP5, VAMP1, VAMP2, VPS13A, WAC, WASF1, WASF3, WIZ,
WNK1, WNT10B, XIAP, YARS1, YPEL5, YWHAH, YWHAZ, ZBTB7A, ZNF365, ZNF384, ZNF444, ZNF580, ZNF787
